Transcription factor: THAP4 (THAP domain containing 4)
Species: Homo sapiens
Database: ChEA3 tissue library, ovary
Content: genes co-expressed with the factor in samples of this tissue

Co-expressed genes (300):
HSPBP1, WDR18, POMGNT2, UBALD2, SLC75A1, ATG4B, NELFB, ZNF598, MEN1, ALYREF, MED24, FASN, STK25, TMEM161A, IFRD2, SLC2A4RG, TSR3, SH3BP5L, GRWD1, PAGR1, HNRNPM, FASTK, ZNF768, PCGF2, RABL6,
TRMT61A, ATAD3A, RNF26, EMD, PRMT1, ZNF668, FARSA, ZNF787, SIVA1, ZNF358, MYPOP, MRPS2, KIAA2013, C1orf159, ORAI1, IMP3, NCLN, DAZAP1, CIZ1, CEP131, DDX54, SSNA1, B4GALT2, IRAK1, RAB40C,
RNF126, DUS1L, JMJD8, POLR2E, REEP4, TMEM109, HOMER3, ADRM1, POLR3H, FAAP100, RPS21, POLD1, CCDC71, SLX9, RRS1, GFER, TMEM201, SLC35H1, DNPH1, PPP1R14B, GPS1, ZNF784, KEAP1, GTF2F1, ADISSP,
ZNHIT2, RNASEH2C, PIM3, DVL1, CTDNEP1, PKP3, FAM89B, TRIM28, SLC66A2, TUBGCP2, UBE2S, ARHGDIA, RPS9, FBXW5, MCM2, CHMP4B, BRAT1, NSUN5, PTGES2, H2AX, NPRL3, PHRF1, TSSC4, MED16, CHERP,
NTMT1, GIPC1, DGKZ, CDC37, NRGN, ZNF628, TEDC1, DOHH, AKT1S1, FAU, ZSWIM9, THOP1, SRM, CFL1, SNAPC2, CCDC137, TMEM250, CDK11B, MZT2B, RBM14, PTBP1, UBXN6, MCM5, GID8, RUVBL2,
SPOUT1, LYPLA2, TMEM115, RALY, OGFOD3, RPS6KA4, PRR7, MAP2K2, TWIST2, NDUFAF8, BCL2L12, NFKBIL1, RPS28, SAMD1, CD276, IKBKG, MTA1, TICAM1, TATDN2, SGTA, AAMP, SNRPA, CCNQ, WIZ, PKMYT1,
SLC10A3, IRF2BP1, INTS1, GIT1, FDXR, DUS3L, MRPL4, ASF1B, FAM171A2, TTLL12, SAC3D1, RFX1, ACOT7, ADAM15, POLD2, BORCS6, DYNC2I2, SLC25A39, NDUFS6, ZNF219, CHMP1A, ERF, GAS2L1, GPR137, RNPS1,
TELO2, GTPBP6, CCDC22, DDX49, TEDC2, MYBL2, GADD45GIP1, STRA13, CORO1B, PIGQ, ATP6V0C, SH3GL1, MAP1S, CTB-50L17.10, RECQL4, NKX2-8, PTPN23, HGS, NT5DC2, HAUS7, H1-10, TBCD, NCKIPSD, CHLSN, ZC3H18,
TP53I13, WDR5, RELB, CSNK1G2, NOSIP, CLUH, FOXK2, DEXI, SAPCD2, UBTD1, PITX1, MRPL12, RP11-8L18.2, MLST8, CENPM, UBALD1, CRIPAK, MIGA2, CNNM3, ZNF296, TWF2, HIRA, RTN4R, BCL9L, NCOR2,
OXLD1, E4F1, DMWD, ZNF205, SF3B5, CLPP, KCNJ12, RHBDD3, PYCR1, SPATC1L, FHOD1, TMEM259, SLC25A10, MRPS34, BTBD2, FUS, ZNF408, NLE1, TK1, NPM3, SLC19A1, POC1A, SF3A2, CCM2, CHPF,
YDJC, VPS51, EPN1, SNX8, NKX6-2, SLC29A2, CLMB, JMJD4, NAA60, EMC6, SOX12, PLK1, CHTF18, SHISA5, NOC2L, PSMD3, ARTN, GAR1, RNH1, RAB1B, PGP, HNRNPA0, PRPF19, CAPN10, URM1,
RFNG, EXOSC4, LRFN3, NUBP2, TMEM129, ARL2, BOLA2B, PPAN, TXNL4A, PNPLA2, TUT1, MAZ, QTRT1, AIP, PHF19, TBL3, PTPN1, AGPAT2, EDC4, ARFGAP1, AKR7A2, SLC39A13, POP7, ZNF689, RPSAP15
